# Regulation of IFNG signaling

Organism: Homo sapiens
Source: Harmonizome dataset Reactome Pathways 2014
Set type: pathway

Genes (14):
IFNG, IFNGR1, IFNGR2, JAK1, JAK2, PIAS1, PTPN1, PTPN11, PTPN2, PTPN6, SOCS1, SOCS3, STAT1, SUMO1

Link: http://www.reactome.org/PathwayBrowser/#/R-HSA-877312
